autosomal recessive intellectual developmental disorder 72
Caenorhabditis elegans, Alliance of Genome Resources disease annotations

An autosomal recessive intellectual developmental disorder that has material basis in homozygous mutation in the METTL5 gene on chromosome 2q31.

Identifier: DOID:0080765
Synonyms: autosomal recessive mental retardation 72; MRT72
Parent terms: is a autosomal recessive intellectual developmental disorder
Evidence codes: IEA electronic annotation

Associated genes (1):
- metl-5 (rRNA N(6)-adenosine-methyltransferase metl-5): implicated via orthology, IEA based on METTL5 (Hsa), mettl5 (Dre)
